handplate mesenchyme
Mus musculus, Alliance of Genome Resources curated wild-type expression

Identifier: EMAPA:17248
Parent terms: is a forelimb bud mesenchyme; part of handplate
Aspect: anatomical structure

Genes expressed here (57):
- Spry4 (sprouty RTK signaling antagonist 4): (TS19, RNA in situ) PMID:10330503
- Bmp4 (bone morphogenetic protein 4): (TS19, RNA in situ) PMID:12971989; (TS19, RNA in situ) PMID:23913870
- Wnt16 (WNT family member 16): (TS19, RNA in situ) PMID:15371327
- Col2a1 (collagen, type II, alpha 1): (TS19, RNA in situ) PMID:19932774
- Msx2 (msh homeobox 2): (TS19, RNA in situ) PMID:12971989; (TS19, RNA in situ) PMID:9111364; 1 more
- Sall1 (spalt like transcription factor 1): (TS19, RNA in situ) PMID:11404093
- Hoxd11 (homeobox D11): (TS19, RNA in situ) PMID:32268095
- Tbx2 (T-box 2): (TS19, RNA in situ) PMID:23633963; (TS19, RNA in situ) PMID:19248778
- Ctnnb1 (catenin beta 1): (TS19, immunohistochemistry) PMID:15371327
- Gja1 (gap junction protein, alpha 1): (TS19, RNA in situ) PMID:9438343
- Zic5 (zinc finger protein of the cerebellum 5): (TS19, RNA in situ) PMID:11044622
- Wnt5a (WNT family member 5A): (TS19, RNA in situ) PMID:2279700; (TS19, RNA in situ) PMID:19185060
- Gdf5 (growth differentiation factor 5): (TS19, RNA in situ) PMID:15371327
- Dkk3 (dickkopf WNT signaling pathway inhibitor 3): (TS19, RNA in situ) PMID:10495270
- Tfap2c (transcription factor AP-2, gamma): (TS19, RNA in situ) PMID:8808408
- Wif1 (Wnt inhibitory factor 1): (TS19, RNA in situ) PMID:19185060
- Dlx5 (distal-less homeobox 5): (TS19, knock-in reporter) PMID:23382810; (TS19, RNA in situ) PMID:9111364
- Msx1 (msh homeobox 1): (TS19, knock-in reporter) PMID:23382810; (TS19, RNA in situ) PMID:9111364
- Id2 (inhibitor of DNA binding 2): (TS19, RNA in situ) PMID:16169709
- Hoxd13 (homeobox D13): (TS19, RNA in situ) PMID:30787437; (TS19, RNA in situ) PMID:9425131; 1 more
- Bmp2 (bone morphogenetic protein 2): (TS19, RNA in situ) PMID:11850178
- Cux2 (cut-like homeobox 2): (TS19, RNA in situ) PMID:12971989
- Tbx4 (T-box 4): (TS19, RNA in situ) PMID:8798150
- Arid5b (AT-rich interaction domain 5B): (TS19, RNA in situ) PMID:11404092
- Fzd9 (frizzled class receptor 9): (TS19, RNA in situ) PMID:18364260
- Hes6 (hairy and enhancer of split 6): (TS19, RNA in situ) PMID:11044617
- Fgfr1 (fibroblast growth factor receptor 1): (TS19, RNA in situ) PMID:1667382
- Dcx (doublecortin): (TS19, knock-in reporter) PMID:21162077
- Dkk2 (dickkopf WNT signaling pathway inhibitor 2): (TS19, RNA in situ) PMID:10495270
- Lmx1b (LIM homeobox transcription factor 1 beta): (TS19, RNA in situ) PMID:9362463
- Hoxd12 (homeobox D12): (TS19, RNA in situ) PMID:9409670; (TS19, RNA in situ) PMID:32268095
- Gli1 (GLI-Kruppel family member GLI1): (TS19, RNA in situ) PMID:11850178
- Hgf (hepatocyte growth factor): (TS19, RNA in situ) PMID:8681797
- Bambi (BMP and activin membrane-bound inhibitor): (TS19, RNA in situ) PMID:11165491
- Irx2 (Iroquois homeobox 2): (TS19, RNA in situ) PMID:11520674
- Hoxa13 (homeobox A13): (TS19, RNA in situ) PMID:9342041
- Wnt11 (WNT family member 11): (TS19, RNA in situ) PMID:7547479
- Glis1 (GLIS family zinc finger 1): (TS19, RNA in situ) PMID:12042312
- Hmgn1 (high mobility group nucleosomal binding domain 1): (TS19, RNA in situ) PMID:16382150
- Frzb (frizzled-related protein): (TS19, RNA in situ) PMID:19185060
- Sulf1 (sulfatase 1): (TS19, RNA in situ) PMID:32268095
- Dach1 (dachshund family transcription factor 1): (TS19, RNA in situ) PMID:10502110; (TS19, RNA in situ) PMID:9651501
- Tbx3 (T-box 3): (TS19, RNA in situ) PMID:23633963
- Irx1 (Iroquois homeobox 1): (TS19, RNA in situ) PMID:11520674
- Cpa2 (carboxypeptidase A2, pancreatic): (TS19, RNA in situ) PMID:30787437
- Tbx18 (T-box18): (TS19, RNA in situ) PMID:11118889
- Zfp503 (zinc finger protein 503): (TS19, RNA in situ) PMID:18351672
- Fgfr2 (fibroblast growth factor receptor 2): (TS19, RNA in situ) PMID:1667382
- Shh (sonic hedgehog signaling molecule): (TS19, RNA in situ) PMID:15537664; (TS19, RNA in situ) PMID:15242796
- Hand2 (heart and neural crest derivatives expressed 2): (TS19, RNA in situ) PMID:19932774
- Mid1ip1 (Mid1 interacting protein 1 (gastrulation specific G12-like (zebrafish))): (TS19, RNA in situ) PMID:15070402
- Evx1 (even-skipped homeobox 1): (TS19, RNA in situ) PMID:7506139
- Sfrp2 (secreted frizzled-related protein 2): (TS19, RNA in situ) PMID:19185060
- Prrx1 (paired related homeobox 1): (TS19, RNA in situ) PMID:18198333
- Slit2 (slit guidance ligand 2): (TS19, RNA in situ) PMID:10349621
- Grem1 (gremlin 1, DAN family BMP antagonist): (TS19, RNA in situ) PMID:23913870
- Sox9 (SRY (sex determining region Y)-box 9): (TS19, RNA in situ) PMID:16382150; (TS19, RNA in situ) PMID:12538525; 2 more
